Gene set: Crigler-Najjar Syndrome
Species: Homo sapiens
Database: Enrichr library GeDiPNet 2023
Set type: genes associated with a disease
Resource: http://gedipnet.bicnirrh.res.in/

Genes (9):
UGT1A10, UGT1A7, UGT1A5, UGT1A1, UGT1A4, UGT1A8, UGT1A6, UGT1A3, UGT1A9
